# PMC8200538-Table 1.xlsx-Tabelle2-GSE25088 CTRL VS IL4 STIM MACROPHAGE DN

Organism: Homo sapiens
Source: Enrichr library Rummagene signatures
Set type: gene sets mined from supplementary tables of open-access papers
Resource: https://rummagene.com/

Labelled down (191):
PAQR8, RANBP10, MUC1, TMA16, ERMN, NPLOC4, TPCN1, GSTT1, FAM81A, SPHKAP, RBFA, ADD1, TEK, CDIP1, GDI1, SBSN, MFGE8, CBLB, DYNLT1, LAG3, ZNF219, PAQR7, CARD19, RPS6KB2, SNX33,
EML3, PEX11A, PABPC1L, CST7, CHRNA6, LTB4R, MAN2A2, FAM149A, DGAT1, GLRA2, IL18R1, TRPM6, TGFBRAP1, ICA1, ZBTB49, DLGAP1, H1-7, C4A, OPCML, SPA17, BLOC1S1, EXT1, GPR152, NUPR1, ACTL7B,
MAPK7, OAS2, C4B, TEX35, ST3GAL1, MEI1, PRICKLE2, KLHL4, ROM1, CARNS1, NOTCH1, VWA3B, CD160, DYNLT5, POU6F1, POLK, BCLAF1, C4B_2, RFXAP, FAM20A, MIGA2, ZNHIT2, MAPK3, SLC24A3, NFATC4,
GRK6, TYK2, ARHGEF7, VPS39, ANGPTL8, RAPH1, S100A1, NT5M, ZNF579, NUMA1, WDFY2, RAB43, AARS2, CCT8L1P, MAFK, AXIN2, COPG1, SPHK2, AP5B1, FIGN, CLDN15, ANGPTL2, ZNF76, CHRNA9, SRRD,
TMEM25, EIF4EBP1, PDCL2, PRDM16, MAMDC4, ZAN, CRYBG2, TNFRSF14, MAB21L4, CACNB4, MINDY1, RHOD, ZNF697, IRAG2, TONSL, PLCB4, CRACDL, LRRC39, TMEM219, CARF, SLC32A1, LGALS4, LGALS3, DCAF6, GNA11,
NEK8, TDRKH, BCL2A1, DISP1, ZZEF1, KIAA0319L, TBC1D2, H6PD, NAT10, TBC1D2B, MARVELD1, SHFL, GIGYF1, SLC29A2, KCTD17, HEXIM2, RASGRP4, GDPD2, RNF182, SMAD6, RXRB, ITGB1BP2, TBC1D25, NR4A1, DAND5,
SH3RF1, XPO7, PRDM5, APPL2, AGER, SNX17, MYBPC3, ADAM8, ZDHHC12, PSMA5, CD7, AKAP1, EPN1, VAMP2, AGTRAP, TNFRSF1B, ZNF687, IRF2BP1, SLC37A2, NME6, MOB3C, CCT8L2, OCEL1, DTX3, SRGAP3,
IL1R1, ARNT2, SLFNL1, AMOTL1, PLXDC2, ID4, TJP2, PLA1A, HIP1, MOCOS, COTL1, MYH9, NCAM2, SLC9B2, PHAF1, TMBIM1

Study: PMC8200538, GSE25088
